# 4-(4-fluorophenyl)-2-(4-hydroxyphenyl)-5-(4-pyridyl)imidazole

Organism: Homo sapiens
Source: Harmonizome dataset CTD Gene-Chemical Interactions
Set type: chemical
Association: gene-chemical associations by manual literature curation
Measurement: association by literature curation

Genes (84):
- JUN (Jun proto-oncogene, AP-1 transcription factor subunit)
- MAPK3 (mitogen-activated protein kinase 3)
- CCL2 (C-C motif chemokine ligand 2)
- CD14 (CD14 molecule)
- ADIPOQ (adiponectin, C1Q and collagen domain containing)
- ADRA1A (adrenoceptor alpha 1A)
- RB1 (RB transcriptional corepressor 1)
- BCL2 (BCL2 apoptosis regulator)
- NFE2L2 (NFE2 like bZIP transcription factor 2)
- NOD1 (nucleotide binding oligomerization domain containing 1)
- ITGAM (integrin subunit alpha M)
- TNFRSF10A (TNF receptor superfamily member 10a)
- CYP1A1 (cytochrome P450 family 1 subfamily A member 1)
- SOD2 (superoxide dismutase 2)
- AGT (angiotensinogen)
- FOS (Fos proto-oncogene, AP-1 transcription factor subunit)
- CDK1 (cyclin dependent kinase 1)
- IL6 (interleukin 6)
- CHRNA7 (cholinergic receptor nicotinic alpha 7 subunit)
- TP53 (tumor protein p53)
- PLAU (plasminogen activator, urokinase)
- PPARD (peroxisome proliferator activated receptor delta)
- SPP1 (secreted phosphoprotein 1)
- IL1B (interleukin 1 beta)
- CCL26 (C-C motif chemokine ligand 26)
- CCL11 (C-C motif chemokine ligand 11)
- AHR (aryl hydrocarbon receptor)
- PPARA (peroxisome proliferator activated receptor alpha)
- BCL2L1 (BCL2 like 1)
- CHRNA5 (cholinergic receptor nicotinic alpha 5 subunit)
- FAS (Fas cell surface death receptor)
- IL4 (interleukin 4)
- CDC27 (cell division cycle 27)
- EGFR (epidermal growth factor receptor)
- MAPK8 (mitogen-activated protein kinase 8)
- EGR1 (early growth response 1)
- TNFRSF10B (TNF receptor superfamily member 10b)
- MMP9 (matrix metallopeptidase 9)
- IL1A (interleukin 1 alpha)
- CDKN1A (cyclin dependent kinase inhibitor 1A)
- CREB1 (cAMP responsive element binding protein 1)
- ATF2 (activating transcription factor 2)
- SOD1 (superoxide dismutase 1)
- FASLG (Fas ligand)
- CCND3 (cyclin D3)
- BAX (BCL2 associated X, apoptosis regulator)
- PARP1 (poly(ADP-ribose) polymerase 1)
- SP1 (Sp1 transcription factor)
- TNF (tumor necrosis factor)
- HIF1A (hypoxia inducible factor 1 subunit alpha)
- HMOX1 (heme oxygenase 1)
- CDC20 (cell division cycle 20)
- CCNB1 (cyclin B1)
- MAPK14 (mitogen-activated protein kinase 14)
- BIRC5 (baculoviral IAP repeat containing 5)
- SIRT1 (sirtuin 1)
- VCAM1 (vascular cell adhesion molecule 1)
- IL10 (interleukin 10)
- MAPK1 (mitogen-activated protein kinase 1)
- EP300 (EP300 lysine acetyltransferase)
- MAPK9 (mitogen-activated protein kinase 9)
- MAD2L1 (mitotic arrest deficient 2 like 1)
- TGFB1 (transforming growth factor beta 1)
- SLC7A11 (solute carrier family 7 member 11)
- STAT3 (signal transducer and activator of transcription 3)
- RELA (RELA proto-oncogene, NF-kB subunit)
- ERCC1 (ERCC excision repair 1, endonuclease non-catalytic subunit)
- FOXO1 (forkhead box O1)
- TPP2 (tripeptidyl peptidase 2)
- CXCL8 (C-X-C motif chemokine ligand 8)
- GDF15 (growth differentiation factor 15)
- PTGS2 (prostaglandin-endoperoxide synthase 2)
- GSTA4 (glutathione S-transferase alpha 4)
- AKT1 (AKT serine/threonine kinase 1)
- PLAT (plasminogen activator, tissue type)
- GJA1 (gap junction protein alpha 1)
- PRDX1 (peroxiredoxin 1)
- CASP7 (caspase 7)
- CASP3 (caspase 3)
- H2AX (H2A.X variant histone)
- CEBPB (CCAAT enhancer binding protein beta)
- MAP2K6 (mitogen-activated protein kinase kinase 6)
- TH (tyrosine hydroxylase)
- TGFA (transforming growth factor alpha)

Link: http://ctdbase.org/detail.go?type=chem&acc=C090942
